# Elevated expression in basal ganglia (brain region)

Organism: Homo sapiens
Source: Human Protein Atlas

Genes (83):
- ACTN2 (actinin alpha 2): (region enhanced, 12.2 nTPM)
- PDE10A (phosphodiesterase 10A): (region enriched, 147.2 nTPM)
- RIPPLY3 (ripply transcriptional repressor 3): (region enhanced, 1.7 nTPM)
- HTR6 (5-hydroxytryptamine receptor 6): (region enhanced, 22.4 nTPM)
- ANO3 (anoctamin 3): (region enriched, 129.5 nTPM)
- PDE1B (phosphodiesterase 1B): (region enhanced, 192.5 nTPM)
- MYO3A (myosin IIIA): (region enhanced, 3.9 nTPM)
- LOXHD1 (lipoxygenase homology PLAT domains 1): (region enhanced, 7.7 nTPM)
- GPR88 (G protein-coupled receptor 88): (region enriched, 200.6 nTPM)
- CA12 (carbonic anhydrase 12): (group enriched, 92.5 nTPM)
- EMX1 (empty spiracles homeobox 1): (group enriched, 21.8 nTPM)
- DDN (dendrin): (group enriched, 287.4 nTPM)
- C6orf141 (chromosome 6 open reading frame 141): (region enhanced, 11.3 nTPM)
- PRDM12 (PR/SET domain 12): (group enriched, 5.5 nTPM)
- GPR101 (G protein-coupled receptor 101): (group enriched, 26.4 nTPM)
- NBPF4 (NBPF member 4): (region enhanced, 2.2 nTPM)
- TAF11L5 (TATA-box binding protein associated factor 11 like 5): (group enriched, 1.6 nTPM)
- ARPP21 (cAMP regulated phosphoprotein 21): (region enhanced, 619.4 nTPM)
- GPR6 (G protein-coupled receptor 6): (group enriched, 54.5 nTPM)
- DRD2 (dopamine receptor D2): (region enhanced, 163.5 nTPM)
- TMPRSS6 (transmembrane serine protease 6): (region enhanced, 10.2 nTPM)
- SBSN (suprabasin): (region enriched, 7.5 nTPM)
- TRBV24-1 (T cell receptor beta variable 24-1): (region enriched, 5.7 nTPM)
- UCN3 (urocortin 3): (group enriched, 2.5 nTPM)
- ONECUT2 (one cut homeobox 2): (region enhanced, 20.0 nTPM)
- ANKRD63 (ankyrin repeat domain 63): (region enhanced, 34.5 nTPM)
- ZBED2 (zinc finger BED-type containing 2): (region enriched, 1.0 nTPM)
- RASD2 (RASD family member 2): (region enhanced, 465.4 nTPM)
- COCH (cochlin): (region enhanced, 151.3 nTPM)
- CHRM4 (cholinergic receptor muscarinic 4): (region enhanced, 44.2 nTPM)
- DRD1 (dopamine receptor D1): (group enriched, 46.6 nTPM)
- CCDC88C (coiled-coil and HOOK domain protein 88C): (region enhanced, 47.2 nTPM)
- KCNJ1 (potassium inwardly rectifying channel subfamily J member 1): (region enhanced, 3.3 nTPM)
- CRACDL (CRACD like): (group enriched, 90.8 nTPM)
- TRBV25-1 (T cell receptor beta variable 25-1): (region enriched, 9.5 nTPM)
- SLC35D3 (solute carrier family 35 member D3): (group enriched, 7.9 nTPM)
- ENTHD1 (ENTH domain containing 1): (region enriched, 1.2 nTPM)
- BCL11B (BCL11 transcription factor B): (group enriched, 49.0 nTPM)
- RXFP1 (relaxin family peptide receptor 1): (group enriched, 12.0 nTPM)
- DRD3 (dopamine receptor D3): (region enhanced, 9.6 nTPM)
- LRRC10B (leucine rich repeat containing 10B): (region enhanced, 90.2 nTPM)
- TAF11L10 (TATA-box binding protein associated factor 11 like 10): (group enriched, 1.6 nTPM)
- PRKAG3 (protein kinase AMP-activated non-catalytic subunit gamma 3): (region enhanced, 3.1 nTPM)
- TNFRSF8 (TNF receptor superfamily member 8): (group enriched, 4.8 nTPM)
- KCNH4 (potassium voltage-gated channel subfamily H member 4): (group enriched, 33.1 nTPM)
- C4orf54 (chromosome 4 open reading frame 54): (region enhanced, 2.2 nTPM)
- EPHB6 (EPH receptor B6): (group enriched, 70.9 nTPM)
- TESPA1 (thymocyte expressed, positive selection associated 1): (group enriched, 60.2 nTPM)
- ADORA2A (adenosine A2a receptor): (region enriched, 200.5 nTPM)
- NBPF6 (NBPF member 6): (region enhanced, 4.1 nTPM)
- ENSG00000289258: (region enhanced, 1.7 nTPM)
- NPPB (natriuretic peptide B): (region enriched, 6.9 nTPM)
- KPRP (keratinocyte proline rich protein): (region enriched, 1.9 nTPM)
- MINDY4B (MINDY family member 4B): (region enriched, 3.3 nTPM)
- NGEF (neuronal guanine nucleotide exchange factor): (group enriched, 380.4 nTPM)
- HPCA (hippocalcin): (group enriched, 1014.1 nTPM)
- NEUROD6 (neuronal differentiation 6): (group enriched, 20.0 nTPM)
- LPL (lipoprotein lipase): (region enhanced, 106.9 nTPM)
- GML (glycosylphosphatidylinositol anchored molecule like): (region enhanced, 6.3 nTPM)
- DACT2 (dishevelled binding antagonist of beta catenin 2): (region enriched, 39.2 nTPM)
- STRIP2 (striatin interacting protein 2): (group enriched, 91.7 nTPM)
- CHRM1 (cholinergic receptor muscarinic 1): (group enriched, 59.5 nTPM)
- AMBN (ameloblastin): (region enhanced, 2.0 nTPM)
- TMEM272 (transmembrane protein 272): (region enhanced, 34.9 nTPM)
- OR14I1 (olfactory receptor family 14 subfamily I member 1): (group enriched, 2.6 nTPM)
- RGS14 (regulator of G protein signaling 14): (group enriched, 238.3 nTPM)
- MME (membrane metalloendopeptidase): (region enhanced, 37.9 nTPM)
- CAMK2A (calcium/calmodulin dependent protein kinase II alpha): (group enriched, 786.5 nTPM)
- GPR55 (G protein-coupled receptor 55): (region enriched, 9.6 nTPM)
- ANKRD34B (ankyrin repeat domain 34B): (group enriched, 32.8 nTPM)
- KCNH3 (potassium voltage-gated channel subfamily H member 3): (group enriched, 55.7 nTPM)
- RGS9 (regulator of G protein signaling 9): (region enhanced, 42.2 nTPM)
- SH3RF2 (SH3 domain containing ring finger 2): (region enhanced, 14.1 nTPM)
- RESP18 (regulated endocrine specific protein 18): (region enhanced, 28.7 nTPM)
- MUC15 (mucin 15, cell surface associated): (region enhanced, 10.8 nTPM)
- ICAM5 (intercellular adhesion molecule 5): (group enriched, 78.1 nTPM)
- CLPSL1 (colipase like 1): (group enriched, 1.8 nTPM)
- LHX2 (LIM homeobox 2): (group enriched, 64.6 nTPM)
- SYNDIG1L (synapse differentiation inducing 1 like): (region enriched, 991.5 nTPM)
- CCL3 (C-C motif chemokine ligand 3): (group enriched, 1.5 nTPM)
- IL17RE (interleukin 17 receptor E): (group enriched, 2.9 nTPM)
- WNT6 (Wnt family member 6): (group enriched, 20.5 nTPM)
- RTN4RL2 (reticulon 4 receptor like 2): (group enriched, 61.2 nTPM)
